Organism: Bos taurus
Source: Gene Ontology annotations
Aspect: molecular function
Evidence codes: IBA biological aspect of ancestor; IEA electronic annotation; ISA sequence alignment

Genes annotated directly (8):
- ACVR1B: contributes to, IEA | enables, IEA
- ACVR2A: enables, IBA
- ACVR2B: enables, IBA
- ACVRL1: enables, IEA
- FKBP1A (FKBP prolyl isomerase 1A): enables, ISA PMID:11341768
- FST (follistatin): enables, IEA; IBA
- FSTL3 (follistatin like 3): enables, IEA
- TGFBR1 (transforming growth factor beta receptor 1): enables, IBA

GO term: activin binding
Binding to activin, a dimer of inhibin-beta subunits.
Identifier: GO:0048185
Parent terms: is a protein-containing complex binding
